# PD227553

Organism: Homo sapiens
Source: Probes & Drugs

Targets (10):
- AMPC: biochemical pActivity 4.45
- BLM (BLM RecQ like helicase): biochemical pActivity 4.4
- FFP: biochemical pActivity 4.75
- KDM4E (lysine demethylase 4E): biochemical pActivity 4.45
- LEF: biochemical pActivity 4.8
- MAPK1 (mitogen-activated protein kinase 1): biochemical pActivity 5.1
- MAPT (microtubule associated protein tau): biochemical pActivity 4.92
- PTPN11 (protein tyrosine phosphatase non-receptor type 11): biochemical pActivity 5.0
- RORC (RAR related orphan receptor C): biochemical pActivity 4.6
- TP53 (tumor protein p53): biochemical pActivity 4.7
